Organism: Homo sapiens
Source: Harmonizome dataset Pathway Commons Protein-Protein Interactions
Set type: interacting protein
Association: protein-protein associations from low-throughput or high-throughput protein-protein interaction data
Measurement: association by data aggregation

Genes (158):
ZDHHC17 RPS13 GTF2I DAZAP1 ALYREF RALY MNDA YEATS2 NPLOC4 SUB1 RPL23A SNRPB2 POLR3D POLR3A DBNL SATB1 UBC RPS4X RFC3 YBX1 RBM39 RPA1 RPS14 MAX RPA2
RPL36A HNRNPDL BANF1 ARIH1 RPS3 BTF3L4 RFC1 H1-2 RFC2 POU2F1 IPO11 RPL4 PARP1 REPIN1 HMGB3 RPL24 RPS28 PRKDC H3C15 JMY RFC4 POLR1C RPS25 GOPC SMARCAL1
HNRNPA0 LYZ HNRNPAB GPATCH4 HP1BP3 RPS8 HMGA1 RSL1D1 PTBP1 FTSJ3 SNRPD2 LRSAM1 SSBP1 RBMX HSF1 POLE3 RPA3 RBMS1 RPS2 TTLL12 TAF1 HNRNPD H3C2 RNASE3 CTSG
POLG MSH2 RPL31 METTL1 MPO RPL35 PCBP1 POLR2E SET TOP1 MAP3K7 RPL37 HMGB1 H1-10 POLR2H MPG SYNE1 KAT2A HNRNPC RPS18 PNKP RFC5 C19orf53 DNAJC9 TADA2A
RPS10 KAT2B XPO1 NFYC SRP9 RPS6 MBIP MSH3 POLR3B SGF29 ARPC1B SNRPD3 TBP SNRPA1 RPS11 RPS7 H1-3 RPS15A CIRBP SUPT20H LIG3 RPL23 AZU1 POLR3F DRAP1
ERI1 RPL38 HMGB2 XRCC1 HSPA8 NFIL3 XPA RPS23 FOXK1 UBA52 CMSS1 XRCC5 HNRNPU RPS24 WDR5 TADA3 POLRMT H1-5 ASF1A TADA2B RPS26 MGME1 UBE3A TTF2 POLR3C
PSIP1 RPL17 CREB1 H4C6 XRCC6 TFAM ELAVL1 SRP14

Gene set: DR1
down-regulator of transcription 1, TBP-binding (negative cofactor 2). This gene encodes a TBP- (TATA box-binding protein) associated phosphoprotein that represses both basal and activated levels of transcription. The encoded protein is phosphorylated in vivo and this phosphorylation affects its interaction with TBP. This protein contains a histone fold motif at the amino terminus, a TBP-binding domain, and a glutamine- and alanine-rich region. The binding of DR1 repressor complexes to TBP-promoter complexes may establish a mechanism in which an altered DNA conformation, together with the formation of higher order complexes, inhibits the assembly of the preinitiation complex and controls the rate of RNA polymerase II transcription. [provided by RefSeq, Jul 2008] (NCBI Entrez Gene Database, 1810)
Link: http://www.ncbi.nlm.nih.gov/gene/1810
